2610002M06Rik
Mus musculus, miEAA, miRTarBase mature

microRNAs (7):
mmu-miR-376b-3p, mmu-miR-669a-3p, mmu-miR-669o-3p, mmu-miR-3112-5p, mmu-miR-669a-3-3p, mmu-miR-26a-5p, mmu-miR-219a-5p
